cartilage condensation
Homo sapiens, Harmonizome dataset GO Biological Process Annotations 2015

The condensation of mesenchymal cells that have been committed to differentiate into chondrocytes. (Gene Ontology, GO_0001502)

Link: http://amigo.geneontology.org/amigo/term/GO:0001502
Set type: biological process

Genes (22):
ALX1, BARX2, BMP1, BMPR1B, CCN2, CHAD, COL11A1, COL2A1, FGF4, FGF6, MAPK14, MGP, MYCN, MYF5, OTOR, PKD1, ROR2, SOX9, TGFB2, THRA, UNCX, WNT7A
